Organism: Bos taurus
Source: Gene Ontology annotations
Aspect: biological process
Further genes annotated only to more specific terms: 377
Evidence codes: IEA electronic annotation

Genes annotated directly: involved in, IEA (4):
- CAD (carbamoyl-phosphate synthetase 2, aspartate transcarbamylase, and dihydroorotase)
- RRM2 (ribonucleotide reductase regulatory subunit M2)
- RRM2B (ribonucleotide reductase regulatory TP53 inducible subunit M2B)
- UCKL1 (uridine-cytidine kinase 1 like 1)

GO term: nucleobase-containing small molecule metabolic process
The cellular chemical reactions and pathways involving a nucleobase-containing small molecule: a nucleobase, a nucleoside, or a nucleotide.
Identifier: GO:0055086
Synonyms: nucleobase, nucleoside and nucleotide metabolism
Parent terms: is a nucleobase-containing compound metabolic process; is a small molecule metabolic process
Child terms with annotated genes: nucleoside phosphate metabolic process (351); nucleobase metabolic process (24); nucleoside metabolic process (38); nucleobase-containing small molecule biosynthetic process (11); nucleobase-containing small molecule catabolic process (12)
